Podocytes, Kidney
Homo sapiens, singleCellBase

Papers: Evaluation of variability in Human kidney organoids | Single-cell analysis reveals congruence between kidney organoids and Human fetal kidney | Single-cell transcriptomics reveals gene expression dynamics of Human fetal kidney development | Kidney micro-organoids in suspension culture as a scalable source of Human pluripotent stem cell-derived kidney cells | Reporter_based fate mapping in Human kidney organoids confirms nephron lineage relationships and reveals synchronous nephron formation
Tissue: Kidney

Markers, PMID 30573816 (3):
- PTPRO (protein tyrosine phosphatase receptor type O)
- NPHS1 (NPHS1 adhesion molecule, nephrin)
- NPHS2 (NPHS2 stomatin family member, podocin)

Markers, PMID 30674341 (3):
TCF21 NPHS2 PODXL

Markers, PMID 30789893 (7):
NPHS1 PODXL NPHS2 PTPRO CLIC5 TGFBR3 CITED2

Markers, PMID 30846463 (2):
MAFB, NPHS1

Markers, PMID 30846463 (2):
NPHS1, NPHS2

Markers, PMID 30858339 (3):
MAFB, NPHS1, NPHS2

Markers, PMID 31265809 (3):
- NPHS2 (NPHS2 stomatin family member, podocin)
- MAFB (MAF bZIP transcription factor B)
- PTPRO (protein tyrosine phosphatase receptor type O)

Markers, PMID 31265809 (3):
CLIC5 MAFB PODXL

Markers, PMID 31303547 (1):
- NPHS1 (NPHS1 adhesion molecule, nephrin)

Markers, PMID 31784515 (4):
- NPHS1 (NPHS1 adhesion molecule, nephrin)
- NPHS2 (NPHS2 stomatin family member, podocin)
- SYNPO (synaptopodin)
- WT1 (WT1 transcription factor)

Markers, PMID 32107344 (4):
- PODXL (podocalyxin like)
- CRB2 (crumbs cell polarity complex component 2)
- NPHS2 (NPHS2 stomatin family member, podocin)
- NPHS1 (NPHS1 adhesion molecule, nephrin)

Markers, PMID 33326782 (2):
- NPHS2 (NPHS2 stomatin family member, podocin)
- PODXL (podocalyxin like)
